TG(20:3n6/20:5(5Z,8Z,11Z,14Z,17Z)/18:4(6Z,9Z,12Z,15Z))
Homo sapiens, Harmonizome dataset HMDB Metabolites of Enzymes

Link: http://www.hmdb.ca/metabolites/HMDB53971
Set type: metabolite
Association: protein-metabolite associations by manual literature curation
Measurement: association by literature curation

Genes (34):
- MGLL (monoglyceride lipase)
- PNLIPRP1 (pancreatic lipase related protein 1)
- DGAT1 (diacylglycerol O-acyltransferase 1)
- LIPA (lipase A, lysosomal acid type)
- LIPC (lipase C, hepatic type)
- CETP (cholesteryl ester transfer protein)
- APOA1 (apolipoprotein A1)
- CPT1A (carnitine palmitoyltransferase 1A)
- CPT1B (carnitine palmitoyltransferase 1B)
- P4HB (prolyl 4-hydroxylase subunit beta)
- LIPE (lipase E, hormone sensitive type)
- PLB1 (phospholipase B1)
- LPL (lipoprotein lipase)
- DGAT2 (diacylglycerol O-acyltransferase 2)
- MOGAT2 (monoacylglycerol O-acyltransferase 2)
- LIPG (lipase G, endothelial type)
- MOGAT1 (monoacylglycerol O-acyltransferase 1)
- APOE (apolipoprotein E)
- APOA4 (apolipoprotein A4)
- CPT2 (carnitine palmitoyltransferase 2)
- APOA5 (apolipoprotein A5)
- PNPLA4 (patatin like domain 4, phospholipase and triacylglycerol lipase)
- MOGAT3 (monoacylglycerol O-acyltransferase 3)
- MTTP (microsomal triglyceride transfer protein)
- PNLIP (pancreatic lipase)
- APOC3 (apolipoprotein C3)
- PNLIPRP2 (pancreatic lipase related protein 2 (gene/pseudogene))
- APOB (apolipoprotein B)
- CES1 (carboxylesterase 1)
- SLC27A1 (solute carrier family 27 member 1)
- CD36 (CD36 molecule (CD36 blood group))
- CEL (carboxyl ester lipase)
- LIPF (lipase F, gastric type)
- PNPLA3 (patatin like domain 3, 1-acylglycerol-3-phosphate O-acyltransferase)
